# M14.40 Cellular respiration

Organism: Homo sapiens
Source: BloodGen3 blood transcription modules
Method: co-expression across 16 blood transcriptome conditions

Genes (19):
- CS (citrate synthase)
- PPCS (phosphopantothenoylcysteine synthetase)
- DPM1 (dolichyl-phosphate mannosyltransferase subunit 1, catalytic)
- LIPA (lipase A, lysosomal acid type)
- CNOT1 (CCR4-NOT transcription complex subunit 1)
- PTGES3 (prostaglandin E synthase 3)
- NDUFV2 (NADH:ubiquinone oxidoreductase core subunit V2)
- ANXA2P1 (annexin A2 pseudogene 1)
- PDE4B (phosphodiesterase 4B)
- VHL (von Hippel-Lindau tumor suppressor)
- MICU2 (mitochondrial calcium uptake 2)
- DGUOK (deoxyguanosine kinase)
- WRNIP1 (WRN helicase interacting protein 1)
- YTHDC1 (YTH N6-methyladenosine RNA binding protein C1)
- DRAP1 (DR1 associated protein 1)
- SMARCA2 (SWI/SNF related BAF chromatin remodeling complex subunit ATPase 2)
- HIGD1A (HIG1 hypoxia inducible domain family member 1A)
- DDX39B (DExD-box helicase 39B)
- DPY30 (dpy-30 histone methyltransferase complex regulatory subunit)

Module aggregate: A6
